# mucormycosis

Organism: Homo sapiens
Source: Rat Genome Database disease ontology annotations
Evidence codes: IDA direct assay

An opportunistic mycosis that results in fungal infection located in sinuses, located in brain, or located in lungs of immunocompromised people, has material basis in Mucorales molds.

Genes annotated directly (1):
- HBB (hemoglobin subunit beta): susceptibility, IDA PMID:35918980

Identifier: DOID:8485
Synonyms: disseminated mucormycosis; mucormycoses
Parent terms: is a opportunistic mycosis; is a Zygomycosis
